microRNA set: Tetrapoda
Species: Gallus gallus
Database: miEAA, MirGeneDB node family precursor

microRNAs (3):
gga-mir-383, gga-mir-1805, gga-mir-1662
